Organism: Homo sapiens
Source: Enrichr library Azimuth 2023
Set type: marker genes of a cell type
Resource: https://azimuth.hubmapconsortium.org/

Genes (9):
AC073218.2 AC104654.1 CP DEFB1 MECOM MUC16 RHEX RP11-510D19.1 RP11-98L5.2

Set: Fetal Development-L2-Placenta-PAEP MECOM Positive Cells
